Organism: Mus musculus (genes given as human orthologs)
Source: Harmonizome dataset MPO Gene-Phenotype Associations
Set type: phenotype
Association: gene-phenotype associations from phenotyping studies of knockout mice
Measurement: association by various assays depending on phenotype

Genes (13):
SCD, CTSV, C8orf44-SGK3, ZDHHC21, INHBA, EDA, EDARADD, EGFR, DSG4, BARX2, HR, NSDHL, PRSS8

Gene list: short hair
reduced average length of the hairs (Mammalian Phenotype Ontology, MP_0000417)
Link: http://www.informatics.jax.org/searches/Phat.cgi?id=MP:0000417
